Organism: Mus musculus
Source: MSigDB 2026.2.Mm, GO molecular function

Members (40):
Bag5, Bmi1, Btrc, Cbx8, Cd83, Cdc20, Cdc20b, Cdkn1b, Cdkn2a, Cdkn2b, Entrep1, Fbxo43, Fbxo5, Fbxw7, Fzr1, Gcn1, Glmn, Htra2, Limk1, Otub1, Park7, Pex12, Pin1, Pin1rt1, Pten,
Rbck1, Ring1, Rpl11, Rpl23, Rpl37, Rpl5, Rps15, Rps20, Rps7, Skp1, Trib1, Trib2, Trib3, Ube2l3, Ube2n

Set: GOMF_UBIQUITIN_PROTEIN_TRANSFERASE_REGULATOR_ACTIVITY
ubiquitin-protein transferase regulator activity
Exact source: GO:0055106
